# primitive hemopoiesis (GO:0060215)

Organism: Danio rerio
Source: FishEnrichr library GO Biological Process GeneRIF
Set type: genes linked to the term through PubMed papers that mention both

Genes (13):
smyd5 hmox1a atoh8 blvra gfi1b fli1 smad3a kdm6bb blvrb lef1 nomo clocka spi1b
